DLL4
Homo sapiens, miEAA, miRTarBase mature

microRNAs (13):
hsa-miR-345-3p, hsa-miR-1203, hsa-miR-125a-5p, hsa-miR-4533, hsa-miR-6125, hsa-miR-4743-5p, hsa-miR-30c-5p, hsa-miR-296-5p, hsa-miR-130a-3p, hsa-miR-3943, hsa-miR-1225-3p, hsa-miR-4313, hsa-miR-30b-5p
